# BLOOD MODULE 3 6 UNDETERMINED

Organism: Homo sapiens
Source: SignatureDB (Staudt laboratory)

Genes (239):
- ACOT13
- ACOX1
- ACSL3
- ACTR3
- AHSA1
- AIDA
- AMMECR1
- ANAPC7
- APBB1IP
- ARHGAP30
- ARMC10
- ARV1
- ASB8
- ATL3
- ATP11C
- ATP6V1C1
- ATP6V1D
- AZI2
- BMPR2
- WBP1L
- FAM204A
- BKGD
- LYSET
- DTD2
- CYBC1
- ELP5
- C1GALT1C1
- KANSL1L
- TIMMDC1
- NOA1
- HPF1
- ABRACL
- MTRES1
- MPLKIP
- CARNMT1
- CAB39
- CAPRIN1
- GOLM2
- ZNG1B
- CBX1
- CCDC126
- CCDC50
- COA3
- GPATCH11
- CCDC82
- CCT5
- CD84
- CEPT1
- CGGBP1
- CHCHD4
- CHTF8
- CMC1
- CNOT6
- COG6
- COMMD10
- COQ5
- COX15
- CREB1
- CRIPT
- CRLS1
- CRYZL1
- CYB5B
- DCAF10
- DCAF17
- DCP1B
- DLAT
- DNAJC24
- DOCK11
- DOCK8
- DPH3
- DPY19L3
- DPY30
- DTNBP1
- DYNLL1
- ECHDC1
- EGLN1
- ELP3
- ERBIN
- ERI1
- ESD
- ETNK1
- EXOC5
- EXOC6
- SIRAL1
- ABRAXAS1
- ZBED11
- FBXO22
- FCRL3
- FUNDC1
- GALNT7
- GATC
- GFM1
- GFM2
- GIMAP2
- GIT2
- GLE1
- GLRX
- GMPR2
- GNPAT
- GPANK1
- GPATCH4
- GTF2H1
- GTPBP10
- HIGD1A
- HNRNPR
- HNRNPU
- HNRNPUL2
- HSPA8
- HVCN1
- ICAM2
- IDE
- IFNAR1
- IL17RA
- IPO8
- JAGN1
- KIAA2013
- KLHL8
- KRCC1
- LACTB2
- LIMD1
- CARD8-AS1
- LOC100506144
- LOC389834
- LOC401397
- LOC729013
- LOC729082
- LYRM7
- MAP2K4
- MAP4K4
- MBLAC2
- MCMBP
- ME2
- MED1
- MESD
- MIB1
- MLEC
- MRPL51
- MRPS14
- MRPS26
- MRPS5
- MRPS6
- MTIF3
- MTMR12
- NDUFA8
- NFE2L1
- NFXL1
- NIN
- NLK
- NUDCD1
- OGFOD1
- OMA1
- PANK2
- PBRM1
- PCMT1
- PCMTD1
- PCYOX1
- PDCD6IP
- PDLIM5
- PGM2
- PHF6
- PIGF
- PLCG2
- PLEKHA8
- PMM2
- POU2F2
- PPP1R11
- PREPL
- PLPBP
- PTPN22
- RAB10
- RER1
- RFT1
- RNF20
- RPA2
- RPRD1A
- RPS6KA3
- RPUSD3
- SAP30L
- SCFD2
- SCOC
- SCYL2
- SEC23B
- SEH1L
- SELPLG
- SERBP1
- SERINC3
- SH3KBP1
- SIKE1
- SLC25A40
- SLC25A46
- SLC27A4
- SLC30A5
- SNAPIN
- SNX1
- SNX14
- SNX6
- SPCS2
- SRSF1
- STAMBP
- STARD3NL
- STK17B
- STYXL1
- SUDS3
- SYNRG
- TAOK1
- TFB1M
- THOC2
- TLR10
- TM7SF3
- TMCO1
- TMEM107
- TMEM14C
- TMEM216
- TMEM218
- TMEM69
- TMEM87B
- TMOD3
- TMPO
- TMTC4
- TOMM5
- TP53
- TUBGCP4
- TXLNG
- TXNDC15
- TXNDC9
- UBE2L3
- UBTD2
- USP9X
- VAMP4
- VBP1
- VEZT
- VKORC1L1
- VPS35
- VPS41
- VTA1
- ZBTB38
- ZDHHC16
- POLR1H
- ZSCAN29
